Organism: Homo sapiens
Source: Harmonizome dataset Reactome Pathways 2014
Set type: pathway

Genes (8):
DPH6 DPH7 DPH1 DPH3 EEF2 DPH5 DNAJC24 DPH2

Set: Synthesis of diphthamide-EEF2
Link: http://www.reactome.org/PathwayBrowser/#/R-HSA-5358493
